Organism: Homo sapiens
Source: Rat Genome Database disease ontology annotations
Evidence codes: IAGP association of genotype and phenotype

Genes annotated directly (1):
- APC (APC regulator of Wnt signaling pathway): IAGP from ClinVar PMID:25741868

Disease: Intestinal Polyposis, Osteomas, Sebaceous Cysts
Identifier: DOID:9005773
Synonyms: Polyposis coli and multiple hard and soft tissue tumors
Parent terms: is a Gardner Syndrome
